Gene set: stress granule assembly
Species: Homo sapiens
Database: Harmonizome dataset GO Biological Process Annotations 2023
Description: The aggregation, arrangement and bonding together of proteins and RNA molecules to form a stress granule. (Gene Ontology, GO_0034063)
Link: http://amigo.geneontology.org/amigo/term/GO_0034063
Set type: biological process
Association: gene-biological process associations from curated gene annotations
Measurement: association by literature curation

Genes (25):
DDX6, G3BP1, TIA1, ATXN2, GRB7, YTHDF2, CSDE1, CIRBP, DAZAP2, OGFOD1, PRRC2C, G3BP2, YTHDF3, C9orf72, RPS23, MAPT, YTHDF1, DDX3X, FMR1, UBAP2L, ATXN2L, DYNC1H1, EIF2S1, LSM14A, BICD1
